# NARF-AS1

Organism: Homo sapiens
Source: Enrichr library lncHUB lncRNA Co-Expression
Set type: genes whose expression correlates most with the named gene across public RNA-seq samples
Resource: https://amp.pharm.mssm.edu/lnchub/

Genes (100):
- CNTRL (centriolin)
- FAM186B (family with sequence similarity 186 member B)
- HELB (DNA helicase B)
- ZNF8 (zinc finger protein 8)
- ETV6 (ETS variant transcription factor 6)
- NPIPB8 (nuclear pore complex interacting protein family member B8)
- SPDYE9 (speedy/RINGO cell cycle regulator family member E9)
- MPHOSPH9 (M-phase phosphoprotein 9)
- ZNF609 (zinc finger protein 609)
- ARID1B (AT-rich interaction domain 1B)
- GAPT (GRB2 binding adaptor protein, transmembrane)
- NPIPB3 (nuclear pore complex interacting protein family member B3)
- ADGRE2 (adhesion G protein-coupled receptor E2)
- PAN3 (poly(A) specific ribonuclease subunit PAN3)
- ITGA4 (integrin subunit alpha 4)
- ZNF207 (zinc finger protein 207)
- FLT3 (fms related receptor tyrosine kinase 3)
- ZNF852 (zinc finger protein 852)
- MACROH2A1 (macroH2A.1 histone)
- ATAD5 (ATPase family AAA domain containing 5)
- NPIPB13 (nuclear pore complex interacting protein family, member B13)
- SLC35G6 (solute carrier family 35 member G6)
- CSF3R (colony stimulating factor 3 receptor)
- ABHD18 (abhydrolase domain containing 18)
- LRRC37A (leucine rich repeat containing 37A)
- TEC (tec protein tyrosine kinase)
- SPDYE2B (speedy/RINGO cell cycle regulator family member E2B)
- ATG16L2 (autophagy related 16 like 2)
- BAHCC1 (BAH domain and coiled-coil containing 1)
- LRRC37A2 (leucine rich repeat containing 37 member A2)
- NPIPB5 (nuclear pore complex interacting protein family member B5)
- FAM229A (family with sequence similarity 229 member A)
- PRSS57 (serine protease 57)
- TSSK4 (testis specific serine kinase 4)
- SLC35E2A (solute carrier family 35 member E2A (pseudogene))
- CCNL1 (cyclin L1)
- NKTR (natural killer cell triggering receptor)
- GAB3 (GRB2 associated binding protein 3)
- RGL4 (ral guanine nucleotide dissociation stimulator like 4)
- NPIPB4 (nuclear pore complex interacting protein family member B4)
- NPIPB6 (nuclear pore complex interacting protein family member B6)
- HNRNPH1 (heterogeneous nuclear ribonucleoprotein H1)
- SLFNL1 (schlafen like 1)
- RBM33 (RNA binding motif protein 33)
- ARL17A (ARF like GTPase 17A)
- C11orf21 (chromosome 11 open reading frame 21)
- ZNF169 (zinc finger protein 169)
- ANKRD61 (ankyrin repeat domain 61)
- AGO4 (argonaute RISC component 4)
- ZNF70 (zinc finger protein 70)
- BTBD18 (BTB domain containing 18)
- SPN (sialophorin)
- LENG8 (leukocyte receptor cluster member 8)
- NPIPB9 (nuclear pore complex interacting protein family member B9)
- ARMH1 (armadillo like helical domain containing 1)
- SPDYE3 (speedy/RINGO cell cycle regulator family member E3)
- TEX52 (testis expressed 52)
- HSH2D (hematopoietic SH2 domain containing)
- SPDYE6 (speedy/RINGO cell cycle regulator family member E6)
- SPDYE8 (speedy/RINGO cell cycle regulator family member E8)
- SPDYE16 (speedy/RINGO cell cycle regulator family member E16)
- FNBP4 (formin binding protein 4)
- SRRM2 (serine/arginine repetitive matrix 2)
- DENND4B (DENN domain containing 4B)
- MIS18BP1 (MIS18 binding protein 1)
- RNF24 (ring finger protein 24)
- KMT2D (lysine methyltransferase 2D)
- POLG2 (DNA polymerase gamma 2, accessory subunit)
- SPDYE1 (speedy/RINGO cell cycle regulator family member E1)
- MSH5 (mutS homolog 5)
- AGAP5 (ArfGAP with GTPase domain, ankyrin repeat and PH domain 5)
- RBM25 (RNA binding motif protein 25)
- NUTM2G (NUT family member 2G)
- KANSL1 (KAT8 regulatory NSL complex subunit 1)
- OGT (O-linked N-acetylglucosamine (GlcNAc) transferase)
- NFE2 (nuclear factor, erythroid 2)
- TSPAN32 (tetraspanin 32)
- NPIPB2 (nuclear pore complex interacting protein family member B2)
- CASP2 (caspase 2)
- ARL17B (ARF like GTPase 17B)
- SPDYE17 (speedy/RINGO cell cycle regulator family member E17)
- CCDC200 (coiled-coil domain containing 200)
- ATP8B4 (ATPase phospholipid transporting 8B4 (putative))
- LINGO3 (leucine rich repeat and Ig domain containing 3)
- DNAH1 (dynein axonemal heavy chain 1)
- SPDYE2 (speedy/RINGO cell cycle regulator family member E2)
- INPP5D (inositol polyphosphate-5-phosphatase D)
- SPDYE5 (speedy/RINGO cell cycle regulator family member E5)
- DCLRE1C (DNA cross-link repair 1C)
- TSSK3 (testis specific serine kinase 3)
- EBLN2 (endogenous Bornavirus like nucleoprotein 2)
- MYB (MYB proto-oncogene, transcription factor)
- RSKR (ribosomal protein S6 kinase related)
- C16orf54 (chromosome 16 open reading frame 54)
- SPDYE21 (speedy/RINGO cell cycle regulator family member E21)
- RGS18 (regulator of G protein signaling 18)
- RREB1 (ras responsive element binding protein 1)
- DNHD1 (dynein heavy chain domain 1)
- ZNF808 (zinc finger protein 808)
- MDM4 (MDM4 regulator of p53)
